# ATOH8 (atonal bHLH transcription factor 8)

Organism: Homo sapiens
Source: ChEA3 tissue library, upper GI
Content: genes co-expressed with the factor in samples of this tissue

Co-expressed genes (300):
KCNMA1, C14orf93, NDUFB4P1, RPA4, NXT1P1, DDO, MYL12BP2, RPL9P31, CTD-3066C23.1, GCM2, SLC25A39P1, EEF1A1P36, RP11-417L14.1, CACNA1H, RP11-1042B17.2, TMEM252, YWHAZP6, SOD3, DAAM2, KRTAP5-4, MAOA, SYNPO2, HMCN1, GPX3, TNS1,
PGM5, GALNT15, SORBS1, TLN1, HSPB7, PCOLCE2, PAMR1, ADAMTS5, FLNC, PALLD, NACC2, CNTN6, TMEM47, CCN5, MYH11, JPH2, RP11-41L14.1, NKD1, KLHL38, ADCY5, LPP, ANTXR2, PRELP, NIBAN1, PRUNE2,
HSPB3, MAMDC2, VWF, PLIN4, OSR1, ITGA7, NRP2, RP11-781E19.1, SVIL, CCDC69, GSN, CRISPLD2, LTBP1, TPM2, RP11-156G14.6, DAPK3, SFRP5, ATL3, CPLX3, AQP1, FKBP5, RP11-730A19.9, RP11-822E23.6, ANGPT1, DOCK11,
TACC1, FLNA, GPR150, MBNL1, TMTC1, IGSF9B, CNN1, HSPG2, ATP5PBP5, HSPB8, HLF, SPA17P1, AC013264.1, CRIM1, PDK4, INPP5A, KANK2, RP11-114M1.3, ARRDC4, LAMB2, COL8A2, DES, SH3D19, ZNF106, TIMP3,
GXYLT1P3, SEMA3G, ITGA5, POSTN, SMTN, RP11-47G11.2, SAMHD1, PKD1, GABRA5, CHRDL1, MYOC, COL4A6, TAGLN, AQP7P4, RP11-545A16.3, ZBTB47, CSRP1, CBX7, NT5DC3, DUSP3, PYGB, PPP1R12B, PDGFRB, FHL1, C4A,
PROX2, ADARB1, SORBS2, CITED2, AOX1, LTBP2, VWDE, TNXB, RP11-302I18.1, AHNAK, EPHA7, CCR10, ITPR1, MYZAP, RP11-457M11.6, IL6ST, CLCNKA, C3, IRAG1, ELL, MICAL2, FBXO32, AC013461.1, CALD1, RP11-578F21.10,
RPL32P26, AQP7P3, RP11-541E12.1, AMOTL1, GPD1L, PTPRS, PTX3, NTN1, RP11-543P15.1, HCRTR1, ZBTB16, CASQ2, SKI, ZHX3, CLIC4, C7, SLC25A23, TGFBR3, LRP1, RPL23AP43, IRF2BP1, PIP5K1C, CST5, GABRB2, PGR,
HAPLN2, HIPK3, SYDE2, PIK3R1, MCC, C6orf89, CSPG4, CYBRD1, MAP10, NKX3-2, EHBP1L1, ITGB3, WWTR1, IRS2, SLMAP, DGKG, POPDC1, CAVIN1, ARHGEF17, ITGA1, AXL, COL12A1, CPXM2, ADH1B, ALDH1B1,
MYLK, SUN2, PCDHGA7, KCTD9, ADAMTS3, KCNQ4, RP11-295B17.6, AGO4, YY2, SETD2, PPP1R12C, MEIS3P2, KIF1C, VIT, FNBP1, LCN6, SGMS2, SEBOX, ATP10A, DAB1, AOC3, SORT1, AGL, KLF9, CRTAP,
MAOB, RPL7L1P9, RP11-958N24.1, RP11-195F19.29, RP11-15E1.6, DUX4L35, SPEG, RP11-379F4.1, PBXIP1, RHOB, NPIPB6, RP13-36G14.3, RP11-46A10.6, FP325317.1, AP000347.2, ANO6, IQSEC1, LAMA2, COL11A1, ATP8A2P2, DMPK, TXNIP, PKN1, CACNA1C, ABCC1,
LRRC14, ASB2, MYO1C, UQCRBP1, MSRB3, GXYLT1P6, PTPN14, PKP4, AMD1P1, LONRF1, FYCO1, KITLG, ASB5, DMD, ELOBP3, SLC35A3, OXCT2P1, S1PR3, RP5-979D14.1, ACO1, PLEKHF1, VNN2, LNPEP, PANK4, SHMT1P1,
TNS2, RPS3AP12, ACTN1, HNRNPA1P12, ZFYVE9, MED13L, GAS6, SLC14A2, INSYN2B, TPM1, TMEM81, GAS7, TENT5B, PTGS1, SHISAL1, ZNF41, RP11-438E8.2, SPSB1, PARVA, NFIC, PPP1CB, MAP4, RASL12, ANXA6, ABL1
